Disease: Hemifacial Spasm
Species: Homo sapiens
Database: DisGeNET, all sources
UMLS: C0278152
Class: Disease or Syndrome

Score 0.1 to 0.3 (5):
- NF2 (NF2, moesin-ezrin-radixin like (MERLIN) tumor suppressor)
- PDGFB (platelet derived growth factor subunit B)
- SMARCB1 (SWI/SNF related BAF chromatin remodeling complex subunit B1)
- SUFU (SUFU negative regulator of hedgehog signaling)
- INPP5E (inositol polyphosphate-5-phosphatase E)

Score below 0.1, mostly text-mined (3):
COX8A, ACKR5, ANTXR2
